intracellular ammonium homeostasis
Arabidopsis thaliana, Gene Ontology annotations

A homeostatic process involved in the maintenance of a steady state level of ammonium within a cell.

Identifier: GO:0097275
Synonyms: cellular ammonia homeostasis; cellular ammonium homeostasis
Parent terms: is a intracellular chemical homeostasis; is a ammonium homeostasis
Aspect: biological process
Evidence codes: IMP mutant phenotype

Genes annotated directly (1):
- AT5G61350 (Protein kinase superfamily protein): acts upstream of or within, IMP PMID:24769480
